# luteinization (GO:0001553)

Organism: Rattus norvegicus
Source: miEAA, GO Annotations indirect mature

microRNAs (2):
rno-miR-29b-3p, rno-miR-34a-3p
